Relations of Homo sapiens SMIM10L2A in curated interaction databases, through Pathway Commons

SMIM10L2A interacts with DDX39A (BioGRID) [PMID 32393512]; VIRMA (BioGRID) [PMID 29507755].